# response to tumor necrosis factor

Organism: Macaca mulatta
Source: Gene Ontology annotations
Aspect: biological process
Evidence codes: IBA biological aspect of ancestor; IEA electronic annotation; ISS sequence or structural similarity

Any process that results in a change in state or activity of a cell or an organism (in terms of movement, secretion, enzyme production, gene expression, etc.) as a result of a tumor necrosis factor stimulus.

Genes annotated directly (3):
- CHI3L1 (chitinase 3 like 1): involved in, IEA; ISS
- ADIPOQ (adiponectin, C1Q and collagen domain containing): involved in, IEA; ISS
- UBD (ubiquitin D): involved in, IBA; IEA

Genes annotated directly: involved in, IEA (18):
- ADAM10 (ADAM metallopeptidase domain 10)
- ADAM9 (ADAM metallopeptidase domain 9)
- AFF3 (ALF transcription elongation factor 3)
- CASP8 (caspase 8)
- CXCL16 (C-X-C motif chemokine ligand 16)
- GCH1 (GTP cyclohydrolase 1)
- IGBP1 (immunoglobulin binding protein 1)
- JAK2 (Janus kinase 2)
- MAP4K3 (mitogen-activated protein kinase kinase kinase kinase 3)
- NUB1 (negative regulator of ubiquitin like proteins 1)
- RIPK1 (receptor interacting serine/threonine kinase 1)
- SLC22A5 (solute carrier family 22 member 5)
- SMPD1 (sphingomyelin phosphodiesterase 1)
- SPHK1 (sphingosine kinase 1)
- TNFRSF11A (TNF receptor superfamily member 11a)
- TRIM32 (tripartite motif containing 32)
- TUBA4A (tubulin alpha 4a)
- YTHDC2 (YTH N6-methyladenosine RNA binding protein C2)

Further genes annotated to more specific terms (86):
TNFRSF1B, BRCA1, PYCARD, HAS2, ACTN4, TNFRSF1A, NSMAF, LOC712324, TNFRSF21, TNFRSF13C, TANK, ST18, TNFRSF4, TNFSF18, HMHB1, SIRT1, ZC3H12A, RELA, GSDME, GBA1, COMMD8, ILK, TNFRSF18, TRAF3IP2, ADAMTS7,
ZFP36, TRADD, CXCL8, EDA2R, HYAL2, TRAF6, TIFA, STAT1, INPP5K, TRAF3, FOXO3, COMMD7, TRAF1, BAG4, YBX3, CACTIN, TRAF2, CHUK, CD70, TNFSF11, RRAGA, GBP3, CD58, DAB2IP, PID1,
BIRC2, TRAF5, TNFSF13B, ZFP36L1, ERBIN, TXNDC17, HYAL3, ANKRD1, TNF, IKBKB, BIRC3, TNFRSF17, ZFP36L2, ADAMTS12, PLVAP, NFKB1, DCSTAMP, SFRP1, GPER1, NR1D1, NFE2L2, ZFAND6, CRHBP, GATA3, A0A1D5Q862,
TP53, NKX3-1, CIB1, CARD14, NFKBIA, CCL5, PTK2B, HYAL1, AIM2, FAS, NR2C2

Identifier: GO:0034612
Synonyms: response to TNF
Parent terms: is a response to cytokine
Child terms with annotated genes: cellular response to tumor necrosis factor (90)
